mesenchyme development
Bos taurus, Gene Ontology annotations

The process whose specific outcome is the progression of a mesenchymal tissue over time, from its formation to the mature structure. A mesenchymal tissue is made up of loosely packed stellate cells.

Identifier: GO:0060485
Synonyms: mesenchymal development
Parent terms: is a tissue development; is a animal gross anatomical part developmental process; part of animal organ development
Child terms with annotated genes: endocardial cushion development (18); gonadal mesoderm development (1); paraxial mesoderm development (1); lateral mesoderm development (6); mesenchymal cell differentiation (67); sclerotome development (1); kidney mesenchyme development (7); mesenchyme morphogenesis (19)
Aspect: biological process
Evidence codes: IEA electronic annotation

Genes annotated directly (3):
- BMP7 (bone morphogenetic protein 7): involved in, IEA
- PRICKLE1 (prickle planar cell polarity protein 1): involved in, IEA
- SMAD2 (SMAD family member 2): involved in, IEA

Further genes annotated to more specific terms (87):
- ACTA1 (actin alpha 1, skeletal muscle)
- ACTA2 (actin alpha 2, smooth muscle)
- ACTC1 (actin alpha cardiac muscle 1)
- ACTG2 (actin gamma 2, smooth muscle)
- ACVR1 (activin A receptor type 1)
- ACVRL1 (activin A receptor like type 1)
- ADAMTS5 (ADAM metallopeptidase with thrombospondin type 1 motif 5)
- AKNA (AT-hook transcription factor)
- AMELX (amelogenin, X-linked)
- AMH (anti-Mullerian hormone)
- BMP4 (bone morphogenetic protein 4)
- BMPR2 (bone morphogenetic protein receptor type 2)
- CDH2 (cadherin 2)
- CHRD (chordin)
- CITED2 (Cbp/p300 interacting transactivator with Glu/Asp rich carboxy-terminal domain 2)
- CUL7 (cullin 7)
- DDX17 (DEAD-box helicase 17)
- DDX5 (DEAD-box helicase 5)
- DLG5 (discs large MAGUK scaffold protein 5)
- EDN1 (endothelin 1)
- EDNRA (endothelin receptor type A)
- EFNA1 (ephrin A1)
- ENG (endoglin)
- FN1 (fibronectin 1)
- FOXC1 (forkhead box C1)
- FOXF1 (forkhead box F1)
- FRZB (frizzled related protein)
- GATA4 (GATA binding protein 4)
- GATA5 (GATA binding protein 5)
- GSK3B (glycogen synthase kinase 3 beta)
- HAND2 (heart and neural crest derivatives expressed 2)
- HAS2 (hyaluronan synthase 2)
- HEYL (hes related family bHLH transcription factor with YRPW motif like)
- HIF1A (hypoxia inducible factor 1 subunit alpha)
- HMGA2 (high mobility group AT-hook 2)
- HTR2B (5-hydroxytryptamine receptor 2B)
- JAG1 (jagged canonical Notch ligand 1)
- KBTBD8 (kelch repeat and BTB domain containing 8)
- KLHL12 (kelch like family member 12)
- LOXL2 (lysyl oxidase like 2)
- LOXL3 (lysyl oxidase like 3)
- LRP6 (LDL receptor related protein 6)
- MEF2C (myocyte enhancer factor 2C)
- MESP1 (mesoderm posterior bHLH transcription factor 1)
- NCAM1 (neural cell adhesion molecule 1)
- NODAL (nodal growth differentiation factor)
- NOG (noggin)
- NOLC1 (nucleolar and coiled-body phosphoprotein 1)
- NOTCH1 (notch receptor 1)
- NOTCH4 (notch receptor 4)
- NRP1 (neuropilin 1)
- NRP2 (neuropilin 2)
- OSR1 (odd-skipped related transcription factor 1)
- OTUD5 (OTU deubiquitinase 5)
- PAX1 (paired box 1)
- PEF1 (penta-EF-hand domain containing 1)
- PHACTR4 (phosphatase and actin regulator 4)
- PHOX2B (paired like homeobox 2B)
- RANBP3L (RAN binding protein 3 like)
- ROBO2 (roundabout guidance receptor 2)
- ROCK1 (Rho associated coiled-coil containing protein kinase 1)
- SACK1D (scaffolding CK1 anchoring protein D)
- SEMA3A (semaphorin 3A)
- SEMA3C (semaphorin 3C)
- SHH (sonic hedgehog signaling molecule)
- SIX1 (SIX homeobox 1)
- SIX2 (SIX homeobox 2)
- SIX4 (SIX homeobox 4)
- SMO (smoothened, frizzled class receptor)
- SNAI1 (snail family transcriptional repressor 1)
- SNAI2 (snail family transcriptional repressor 2)
- SOX10 (SRY-box transcription factor 10)
- SOX8 (SRY-box transcription factor 8)
- SP6 (Sp6 transcription factor)
- TASOR (transcription activation suppressor)
- TBX2 (T-box transcription factor 2)
- TBX20 (T-box transcription factor 20)
- TCF21 (transcription factor 21)
- TCOF1 (treacle ribosome biogenesis factor 1)
- TGFB1 (transforming growth factor beta 1)
- TGFB2 (transforming growth factor beta 2)
- TGFBR1 (transforming growth factor beta receptor 1)
- TGFBR3 (transforming growth factor beta receptor 3)
- TRIM28 (tripartite motif containing 28)
- WNT4 (Wnt family member 4)
- WNT5A (Wnt family member 5A)
- ZFP64 (ZFP64 zinc finger protein)
